Organism: Rattus norvegicus
Source: Gene Ontology annotations
Aspect: molecular function
Evidence codes: IBA biological aspect of ancestor; IDA direct assay; IEA electronic annotation; ISO sequence orthology; ISS sequence or structural similarity

Genes annotated directly (1):
- Pcyt2: enables, IDA PMID:10493918; IEA; ISS; IBA; 1 more

GO term: ethanolamine-phosphate cytidylyltransferase activity
Catalysis of the reaction: CTP + ethanolamine phosphate = diphosphate + CDP-ethanolamine.
Identifier: GO:0004306
Synonyms: CTP:ethanolamine-phosphate cytidylyltransferase activity; phosphoethanolamine cytidylyltransferase activity
Parent terms: is a cytidylyltransferase activity
